microRNA set: FNBP1L
Species: Homo sapiens
Database: miEAA, miRTarBase mature

microRNAs (58):
- hsa-miR-505-3p
- hsa-miR-20a-5p
- hsa-miR-7703
- hsa-miR-557
- hsa-miR-376c-3p
- hsa-miR-4762-3p
- hsa-miR-623
- hsa-miR-627-3p
- hsa-miR-4755-5p
- hsa-miR-2355-5p
- hsa-miR-519a-3p
- hsa-miR-106b-5p
- hsa-miR-548ah-5p
- hsa-miR-520d-5p
- hsa-miR-93-5p
- hsa-miR-383-5p
- hsa-miR-8062
- hsa-miR-6882-5p
- hsa-miR-519b-3p
- hsa-miR-192-3p
- hsa-miR-519c-3p
- hsa-miR-4325
- hsa-miR-548t-5p
- hsa-miR-526b-3p
- hsa-miR-520g-3p
- hsa-miR-524-5p
- hsa-miR-590-3p
- hsa-miR-4495
- hsa-miR-548n
- hsa-miR-3140-5p
- hsa-miR-4496
- hsa-miR-519d-3p
- hsa-miR-4303
- hsa-miR-548az-5p
- hsa-miR-5694
- hsa-miR-651-5p
- hsa-miR-520h
- hsa-miR-3120-3p
- hsa-miR-20b-5p
- hsa-miR-2681-5p
- hsa-miR-106a-5p
- hsa-miR-211-5p
- hsa-miR-4680-3p
- hsa-miR-4682
- hsa-miR-507
- hsa-miR-6793-3p
- hsa-miR-1283
- hsa-miR-17-5p
- hsa-miR-4524a-3p
- hsa-miR-204-5p
- hsa-miR-561-3p
- hsa-miR-545-3p
- hsa-miR-3938
- hsa-miR-345-3p
- hsa-miR-5006-3p
- hsa-miR-4776-3p
- hsa-miR-3609
- hsa-miR-5589-3p
